sequence-specific double-stranded DNA binding (GO:1990837)
Caenorhabditis elegans, WormEnrichr library GO Molecular Function AutoRIF

Set type: genes linked to the term through PubMed papers that mention both

Genes (39):
- elt-3 (Transcription factor elt-3)
- lin-12 (lin-12/Notch intracellular domain)
- elt-4 (putative transcription factor elt-4)
- unc-130 (Forkhead box protein unc-130)
- lin-13 (Zinc finger protein lin-13)
- snpc-4 (snRNA-activating protein complex subunit 4 homolog)
- pqm-1 (Zinc finger transcription factor pqm-1)
- ins-33 (INSulin related)
- trf-1 (TNF Receptor Associated Factor (TRAF) homolog)
- mdl-1 (Mad-like protein 1)
- elt-2 (Transcription factor elt-2)
- mab-5 (Homeobox protein mab-5)
- pha-4 (Defective pharyngeal development protein 4)
- dbl-1 (Protein dbl-1)
- lin-36 (Protein lin-36)
- ceh-37 (Homeobox domain-containing protein;Homeobox protein ceh-37)
- skn-1 (BZIP domain-containing protein;Protein skinhead-1)
- blmp-1 (B lymphocyte-induced maturation protein 1 homolog)
- mep-1 (MOG interacting and ectopic P-granules protein 1)
- lin-17 (Frizzled-4)
- lin-26 (Transcription factor lin-26)
- lin-39 (Homeobox protein lin-39)
- mab-9 (T-box protein 12)
- ceh-14 (LIM/homeobox protein ceh-14)
- pes-1 (Forkhead box protein pes-1)
- alr-1 (Homeobox ARX homolog alr-1)
- lir-1 (BED-type domain-containing protein;LIn-26 Related)
- egl-27 (Egg-laying defective protein 27;GATA-type domain-containing protein)
- pop-1 (Protein pop-1)
- unc-86 (Transcription factor unc-86)
- lin-14 (Protein lin-14)
- lin-11 (Protein lin-11)
- rap-1 (Ras-related protein Rap-1)
- eor-1 (C2H2-type domain-containing protein;Zinc finger protein)
- lin-15B (Protein lin-15B)
- him-17 (High Incidence of Males (increased X chromosome loss))
- ceh-30 (Homeobox protein ceh-30)
- grh-1 (GRHL1/CP2 C-terminal domain-containing protein;Grainyhead-like protein 1 homolog;Grh/CP2 DB domain-containing protein)
- egl-5 (Homeobox protein egl-5)
